MP_ABNORMAL_CIRCULATING_AMMONIA_LEVEL
Mus musculus, MSigDB 2026.2.Mm, Mammalian Phenotype Ontology

aberrant amount of ammonia or its compounds in blood, formed in the body during organic decomposition

Exact source: MP:0005308

Members (14):
Arg1 Asl Ass1 Btd Car5a Cps1 Hnf1a Mmut Nags Oat Otc Pck1 Slc22a5 Slc7a7
